Phenotype: protein/peptide accumulation: abnormal (terazosin)
Species: Saccharomyces cerevisiae S288C
Database: Saccharomyces Genome Database phenotype annotations
Parent terms: is a protein/peptide accumulation: abnormal

Genes whose perturbation gives this phenotype (1):
- SNF1 (AMP-activated serine/threonine-protein kinase catalytic subunit SNF1): null, classical genetics, reduced aggregation of Aβ42 in the null mutant treated with terazosin, suggesting that increased lev PMID:42426853
